Organism: Saccharomyces cerevisiae S288C
Source: Alliance of Genome Resources disease annotations
Evidence codes: IEA electronic annotation

Associated genes (1):
- PAC2 (Pac2p): implicated via orthology, IEA based on TBCE (Hsa), Tbce (Dme)

Disease: hypoparathyroidism-retardation-dysmorphism syndrome
A syndrome characterized by permanent parathyroid hormone (PTH) deficiency, hypocalcemia, hyperphosphatemia, facial anomalies, and psychomotor retardation that has material basis in homozygous or compound heterozygous mutation in the TBCE gene on chromosome 1q42.3.
Identifier: DOID:0060348
Synonyms: congenital hypoparathyroidism associated with dysmorphism, growth retardation, and developmental delay; HRDS; HRD syndrome; Hypoparathyroidism with short stature, mental retardation, and seizures; Sanjad-Sakati syndrome
Parent terms: is a autosomal recessive disease; is a intellectual disability; is a hypoparathyroidism; is a visual epilepsy; is a syndrome; is a osteochondrodysplasia; is a Growth Disorders; is a Multiple Abnormalities
